Organism: Homo sapiens
Source: Enrichr library Rummagene transcription factors
Set type: gene sets mined from supplementary tables of open-access papers
Resource: https://rummagene.com/

Genes (49):
AGBL2, AMOTL1, ANKRD12, BRPF1, CACHD1, CARF, CARNS1, CCND1, CDKN2A, CDKN2AIP, CELSR3, CHD8, CUL9, E2F3, EPHA3, HECW2, IFT140, IWS1, KDM6A, KMT2C, KMT2E, MAGI2, MAST3, MDM4, N4BP2,
NPM1, PLEKHA8, PLEKHA8P1, PRDM2, PROSER1, PTEN, SCAPER, SETD2, SMG1, SMG5, SMG7, SNRK, SPTBN2, STK11IP, STRADA, SWAP70, TEP1, THAP12, TRIP12, TTLL5, UACA, ZFP91, ZMIZ1, ZNF668

Gene list: PMC4444046-NIHMS644198-supplement-2.xlsx-ASCOM-P53-gene1 TP53
Study: PMC4444046
